sinus inflammation
Mus musculus, Mouse Genome Informatics, Mammalian Phenotype annotations of single-gene genotypes

increase in susceptibility of the hollow cavities in bone (usually but not exclusively those in the skull) to allergens and/or pathogens

Identifier: MP:0001872
Synonyms: sinusitis
Parent terms: is a respiratory system inflammation
Child terms with annotated genes: maxillary sinus inflammation (3); rhinosinusitis (2)

Genes whose perturbation gives this phenotype (7):
- Cby1 (chibby family member 1, beta catenin antagonist): Cby1<tm1Ktkm>/Cby1<tm1Ktkm> PMID:19364920
- Dnaaf5 (dynein, axonemal assembly factor 5): Dnaaf5<em1Slb>/Dnaaf5<em1Slb> PMID:37104040; Dnaaf5<em1Slb>/Dnaaf5<em2Slb> PMID:37104040
- Dnah5 (dynein, axonemal, heavy chain 5): Dnah5<Tg1Htz>/Dnah5<Tg1Htz> PMID:11912187
- Pfdn1 (prefoldin 1): Pfdn1<Gt(GTR1.3)1Rul>/Pfdn1<Gt(GTR1.3)1Rul> PMID:18566413
- Rsph9 (radial spoke head 9 homolog (Chlamydomonas)): Rsph9<em1Jwji>/Rsph9<em1Jwji> PMID:32709945
- Spef2 (sperm flagellar 2): Spef2<bgh>/Spef2<bgh> PMID:21715716
- Trp73 (transformation related protein 73): Trp73<tm1Fmc>/Trp73<tm1Fmc> PMID:10716451

Further genes annotated to more specific terms (5):
Ak7, Ttll1, Ulk4, Nme5, Kif27
